telomerase holoenzyme complex
Dictyostelium discoideum, Gene Ontology annotations

Telomerase is a ribonucleoprotein enzyme complex, with a minimal catalytic core composed of a catalytic reverse transcriptase subunit and an RNA subunit that provides the template for telomeric DNA addition. In vivo, the holoenzyme complex often contains additional subunits.

Identifier: GO:0005697
Parent terms: is a nuclear protein-containing complex; is a catalytic complex; is a ribonucleoprotein complex
Child terms with annotated genes: telomerase catalytic core complex (1)
Aspect: cellular component
Evidence codes: ISS sequence or structural similarity

Genes annotated directly (2):
- DDB_G0293070 (NACHT domain-containing protein): part of, ISS
- nola4 (DKCLD domain-containing protein): part of, ISS

Further genes annotated to more specific terms (1):
DDB_G0293918
